Gene list: RI-1
Species: Homo sapiens
Database: Enrichr library DepMap CRISPR GeneDependency CellLines 2023
Set type: genes whose CRISPR knockout reduces the fitness of a cancer cell line
Resource: https://depmap.org/

Genes (488):
AARS2, ABHD17A, ACAA2, ADAMTS10, ADRM1, ADSS2, AIFM1, AK2, AKT2, ALAS1, ANAPC13, ANKRD11, API5, ARF1, ARF6, ARHGEF5, ARID1A, ARID2, ARL8B, ASF1B, ATIC, ATP13A1, ATP1B3, ATP5MC2, ATP5ME,
ATP8B1, ATXN7L3, AUP1, B3GNT4, B3GNT6, BAG6, BAP1, BAZ1B, BCL10, BCL6, BCS1L, BEST2, BIRC6, BLNK, BRD2, BRMS1, BTK, C16orf86, C19orf47, C6orf15, C9orf78, CAD, CAND1, CARD11, CASTOR2,
CCDC22, CCDC93, CCNP, CD19, CD79B, CDK10, CDS2, CEP43, CEP55, CFAP410, CHCHD3, CHD8, CHMP1A, CHST4, CHST8, CHTOP, CITED4, CIZ1, CLDN6, CLPB, CMIP, CNN2, CNOT11, CNOT2, CNOT4,
CNOT7, COA3, COA5, COA6, COA7, COMMD3, COMMD7, COQ2, COX14, COX18, COX4I1, COX5B, COX6C, COXFA4, CPNE7, CPOX, CREB1, CRYGD, CSK, CTAGE9, CTDNEP1, CWC25, CYC1, CYP2W1, DARS2,
DAXX, DDX28, DERL1, DHODH, DHX30, DHX35, DLD, DLST, DNAJA1, DNAJC19, DNAJC7, DPH6, DPPA2, DPPA5, DPY19L2, DPY30, DROSHA, DSCC1, DUXA, DYRK1B, EARS2, EBF1, EFR3A, EGFL7, ELAVL1,
ELF2, ELOA, ELOF1, EP300, ERAL1, ERICH4, FAAP20, FAF2, FAM50A, FARS2, FASTKD5, FBLIM1, FBXO11, FH, FPGS, FRG2C, FZR1, GANAB, GART, GATAD1, GATB, GCN1, GCSH, GDF1, GFM2,
GGN, GJA3, GLRX5, GLS, GOT2, GPATCH8, GYG2, H2AC7, H2AC8, H3-4, H3C11, H3C2, HAPLN4, HAX1, HCCS, HCN2, HEMK2, HGH1, HJV, HLA-A, HNRNPA1, HNRNPA2B1, HNRNPR, HSD17B10, HSF1,
IFITM2, IGLON5, IKBKB, IKBKG, IMMT, IMPDH2, INPP5A, INS, INTS14, IPPK, IRF2, IRF4, IST1, ISYNA1, ITPR3, ITSN2, KAT7, KATNB1, KCNJ9, KCTD10, KCTD5, KDM5A, KDM5C, KEAP1, KIF2A,
KMT2A, KMT2D, KRTAP10-9, KRTAP19-3, KRTAP5-1, LARS2, LGALS7B, LIAS, LRFN3, LSM12, LST1, LYN, LYPLA2, MANF, MAP1LC3B, MAP3K7, MAPK4, MAPKAP1, MAPRE1, MARK2, MATR3, MBNL1, MBTD1, MED10, MED7,
MEF2B, MEN1, METTL1, METTL17, MGAT1, MGAT2, MICOS10, MICOS13, MIDN, MIEF1, MIX23, MKI67, MKRN1, MNT, MORF4L1, MPV17L2, MRPL1, MRPL12, MRPL13, MRPL15, MRPL16, MRPL17, MRPL18, MRPL19, MRPL20,
MRPL24, MRPL28, MRPL3, MRPL44, MRPL47, MRPL50, MRPL58, MRPL9, MRPS15, MRPS2, MRPS25, MRPS26, MRPS27, MRPS31, MRPS35, MRPS6, MRPS9, MSL1, MSL3, MT1G, MT2A, MTG1, MTHFD1, MTMR4, MTO1,
MTRF1L, MUL1, MYB, NAA35, NAMPT, NARS2, NCOR1, NDUFA1, NDUFA10, NDUFA13, NDUFA2, NDUFA6, NDUFA9, NDUFAF3, NDUFAF4, NDUFB4, NDUFB6, NDUFB8, NDUFS1, NDUFS2, NEDD4L, NFKB1, NFKBIZ, NFRKB, NMNAT1,
NOA1, NONO, NPEPPS, NRDC, NSUN4, NUDT8, NUP37, OR10A4, OR10C1, OR1E2, OR2B11, OR2T2, OR4K1, OR7G1, OR7G2, ORC3, OTX1, PAX5, PBX2, PCDHA4, PCDHB7, PCM1, PCNX3, PDCD6IP, PEDS1,
PER2, PET117, PFAS, PFDN4, PGM3, PHF12, PIK3AP1, PIK3CD, PIK3R1, PLCG2, PLEKHM1, PMM2, POLG, POTEH, POU2AF1, PRDM10, PRKCSH, PROCA1, PRRC2A, PRSS50, PRUNE1, PSTK, PTCD1, PTP4A1, PTTG1,
QRSL1, RAB13, RAB21, RAB6A, RAB7A, RARS2, RASA4, RAX, RCC1L, REL, RER1, REV3L, REXO2, RFK, RHOA, RHOXF2, RICTOR, RNF152, RNF212, RNF31, RPRD1B, RPRD2, RPUSD4, RRAS2, RTN4IP1,
SAFB, SAP130, SCAF1, SCRIB, SCRT1, SDHA, SDHAF1, SDHAF2, SDHB, SEPHS2, SETD5, SETDB1, SH3GL1, SHARPIN, SHMT1, SIGLEC11, SINHCAF, SKIC2, SLC20A1, SLC25A15, SLC25A38, SLC25A5, SLC4A7, SLF2, SLX9,
SMS, SOX11, SPIB, SPINT2, SPRED3, SRRD, SSBP1, SSH2, ST8SIA3, ST8SIA5, STAG1, STAM2, STEEP1, STT3B, SYNCRIP, TACC3, TBC1D28, TBL1XR1, TCERG1, TDG, TEFM, THAP5, THOC6, TIPRL, TMEM240,
TMSB10, TMX2, TNNT2, TNPO1, TOR2A, TRIM28, TRMT10C, TRUB2, TSC1, TSC2, TTC7A, TTC9B, TUFM, TWNK, TXNRD1, TYRO3, UBE2G2, UBE2S, UBE2V1, UCHL5, UMPS, UQCC2, UQCRB, USE1, USF2,
USP35, UXS1, VEZF1, VPS26A, VPS26C, VPS35L, VPS36, VPS37C, VPS52, VPS54, VTA1, VTI1B, WAS, WASHC3, WASHC4, WASHC5, WDR20, WDR48, WDR87, WDR88, YPEL1, YTHDF2, ZC3H10, ZFAND5, ZFAT,
ZFC3H1, ZFX, ZMYND8, ZNF174, ZNF185, ZNF384, ZNF730, ZNF780B, ZNF793, ZNF80, ZNHIT1, ZNRD2, ZZEF1
